microRNA set: TAOK1
Species: Homo sapiens
Database: miEAA, miRTarBase mature

microRNAs (222):
hsa-miR-301a-3p, hsa-miR-4286, hsa-miR-511-3p, hsa-miR-5011-5p, hsa-miR-1303, hsa-miR-1255a, hsa-miR-548at-5p, hsa-miR-483-5p, hsa-miR-1293, hsa-miR-6856-5p, hsa-miR-5001-3p, hsa-miR-4475, hsa-miR-30c-5p, hsa-miR-362-3p, hsa-miR-5010-5p, hsa-miR-588, hsa-miR-640, hsa-miR-130b-3p, hsa-miR-3175, hsa-miR-4524b-5p, hsa-miR-190a-3p, hsa-miR-6876-5p, hsa-miR-7111-5p, hsa-miR-523-5p, hsa-miR-466,
hsa-miR-18b-5p, hsa-miR-4777-5p, hsa-miR-3133, hsa-miR-425-5p, hsa-miR-4789-3p, hsa-miR-520a-5p, hsa-miR-4661-3p, hsa-miR-4723-5p, hsa-miR-3658, hsa-miR-519c-5p, hsa-miR-520c-5p, hsa-miR-144-3p, hsa-miR-561-3p, hsa-miR-129-5p, hsa-miR-552-3p, hsa-miR-1255b-5p, hsa-miR-4763-5p, hsa-miR-1229-5p, hsa-miR-4295, hsa-miR-7106-3p, hsa-miR-3132, hsa-miR-520a-3p, hsa-miR-130a-3p, hsa-miR-6821-3p, hsa-miR-541-5p,
hsa-miR-424-5p, hsa-miR-4524a-5p, hsa-miR-124-5p, hsa-miR-24-3p, hsa-miR-8485, hsa-miR-5698, hsa-miR-520c-3p, hsa-miR-5089-5p, hsa-miR-144-5p, hsa-miR-30d-5p, hsa-miR-6870-5p, hsa-miR-4320, hsa-miR-6736-5p, hsa-miR-567, hsa-miR-646, hsa-miR-497-5p, hsa-miR-373-3p, hsa-miR-1277-5p, hsa-miR-519b-3p, hsa-miR-4731-5p, hsa-miR-2392, hsa-miR-4701-3p, hsa-miR-142-3p, hsa-miR-6837-3p, hsa-miR-3941,
hsa-miR-5589-5p, hsa-miR-2355-5p, hsa-miR-3177-5p, hsa-miR-27a-3p, hsa-miR-6880-5p, hsa-miR-525-5p, hsa-miR-302b-3p, hsa-miR-8085, hsa-miR-3165, hsa-miR-2467-5p, hsa-miR-4753-3p, hsa-miR-6768-3p, hsa-miR-6758-5p, hsa-miR-503-5p, hsa-miR-892c-5p, hsa-miR-181a-2-3p, hsa-miR-4476, hsa-miR-520d-3p, hsa-miR-520e-3p, hsa-miR-329-3p, hsa-miR-580-5p, hsa-miR-1265, hsa-miR-297, hsa-miR-193b-5p, hsa-miR-518d-5p,
hsa-miR-6731-5p, hsa-miR-9-5p, hsa-miR-3202, hsa-miR-4793-5p, hsa-miR-8071, hsa-miR-637, hsa-miR-4735-3p, hsa-miR-1289, hsa-miR-302d-3p, hsa-miR-519a-3p, hsa-miR-6853-3p, hsa-miR-5692c, hsa-miR-1246, hsa-miR-16-5p, hsa-miR-4252, hsa-miR-6506-5p, hsa-miR-4701-5p, hsa-miR-372-3p, hsa-miR-4525, hsa-miR-3162-3p, hsa-miR-15b-5p, hsa-miR-30e-5p, hsa-miR-185-5p, hsa-miR-96-5p, hsa-miR-4643,
hsa-miR-374b-3p, hsa-miR-125a-3p, hsa-miR-195-5p, hsa-miR-619-5p, hsa-miR-519b-5p, hsa-miR-4306, hsa-miR-1206, hsa-miR-18a-5p, hsa-miR-6769a-5p, hsa-miR-6884-3p, hsa-miR-625-5p, hsa-miR-4483, hsa-miR-7856-5p, hsa-miR-518f-5p, hsa-miR-519c-3p, hsa-miR-27b-3p, hsa-miR-490-5p, hsa-miR-526a-5p, hsa-miR-876-5p, hsa-miR-6867-5p, hsa-miR-1290, hsa-miR-454-3p, hsa-miR-3167, hsa-miR-676-5p, hsa-miR-512-3p,
hsa-miR-6745, hsa-miR-520b-3p, hsa-miR-3681-3p, hsa-miR-6892-5p, hsa-miR-30b-5p, hsa-miR-4644, hsa-miR-6807-5p, hsa-miR-4284, hsa-miR-128-3p, hsa-miR-3934-5p, hsa-miR-6756-5p, hsa-miR-519a-5p, hsa-miR-501-5p, hsa-miR-4662a-5p, hsa-miR-5196-3p, hsa-miR-363-5p, hsa-miR-4684-5p, hsa-miR-411-5p, hsa-miR-3908, hsa-miR-4305, hsa-miR-4477b, hsa-miR-3679-3p, hsa-miR-1262, hsa-miR-6894-3p, hsa-miR-27b-5p,
hsa-miR-6790-3p, hsa-miR-942-3p, hsa-miR-1275, hsa-miR-6864-3p, hsa-miR-5692b, hsa-miR-302a-3p, hsa-miR-4511, hsa-miR-549a-3p, hsa-miR-578, hsa-miR-764, hsa-miR-8065, hsa-miR-4533, hsa-miR-8055, hsa-miR-6832-5p, hsa-miR-30a-5p, hsa-miR-3145-3p, hsa-miR-6787-3p, hsa-miR-302e, hsa-miR-3666, hsa-miR-1244, hsa-miR-3190-3p, hsa-miR-4665-5p, hsa-miR-302c-3p, hsa-miR-15a-5p, hsa-miR-6747-3p,
hsa-miR-138-1-3p, hsa-miR-7151-3p, hsa-miR-6504-3p, hsa-miR-3672, hsa-miR-518e-5p, hsa-miR-4795-5p, hsa-miR-3677-5p, hsa-miR-197-5p, hsa-miR-522-5p, hsa-miR-6766-5p, hsa-miR-603, hsa-miR-6778-3p, hsa-miR-5585-3p, hsa-miR-223-5p, hsa-miR-197-3p, hsa-miR-6838-5p, hsa-miR-6856-3p, hsa-miR-216a-3p, hsa-miR-378a-5p, hsa-miR-301b-3p, hsa-miR-6741-5p, hsa-miR-6769b-5p
